Organism: Gallus gallus
Source: Gene Ontology annotations
Aspect: molecular function
Evidence codes: IEA electronic annotation

Genes annotated directly (1):
- NQO2 (NAD(P)H quinone dehydrogenase 2): enables, IEA

GO term: obsolete resveratrol binding
OBSOLETE. Binding to resveratrol.
Identifier: GO:1905594
